# tRNA pseudouridine(32) synthase activity

Organism: Sus scrofa
Source: Gene Ontology annotations
Aspect: molecular function
Evidence codes: IEA electronic annotation

Catalysis of the reaction: uridine(32) in tRNA = pseudouridine(32) in tRNA.

Genes annotated directly (1):
- RPUSD2 (RNA pseudouridine synthase domain containing 2): enables, IEA

Identifier: GO:0160151
Parent terms: is a tRNA pseudouridine synthase activity
